gga-miR-6574-5p
Gallus gallus, miRDB v6.0

Method: targets predicted by MirTarget, scored from 50 to 100; a score above 80 is most likely real

Predicted targets, score 80 to 90 (125):
ABHD2, AGAP1, AGMO, AGPAT3, ANKIB1, ANO6, ARGLU1, ASH1L, ATXN1, AXIN2, BACE2, BCL11A, BNC1, CACNA1D, CADM2, CAMK1D, CDK6, CHSY3, CNOT4, CNR1, DACH1, DENND5A, DOT1L, DTNBP1, E2F4,
ECSCR, EGFR, ENS-1, ERNI, FAM155A, FBXO28, FUT9, GABPA, GABRA5, GALM, GALNT15, GAS7, GCLC, GDI1, GGH, GINM1, GLOD5, GRIA1, GRIFIN, GRIN2A, HLF, HOOK3, HS3ST3A1, HSPH1, IGSF11,
INO80D, IQGAP1, ITGB2, ITGB8, JAKMIP2, KCNC2, KCNT2, KDM3B, KLF4, KLHL34, LARP1, LOC107053163, MACC1, NEO1, NEXMIF, NGLY1, NR2E1, NR5A2, NRXN1, NT5C2, NXPE3, OGG1, OMA1, PAG1, PAPD5,
PAXBP1, PBX3, PCSK1, PDIA6, PLXNA2, POC1B, PPP1R3C, PPP2R5E, PPP3R1, PPP4R3B, PRKAA2, PRKCDBP, PSMG3, R3HDM1, RAD54L, RASA1, RASGRP1, RELL1, RNASEH2B, RNF165, SAR1B, SDK2, SEPSECS, SETBP1, SHISA1,
SLC25A13, SLC34A2, SPAG9, SPATA18, SS18L1, STOX2, STRIP2, SYNPO2, SYT10, SYT11, TBX2, TCF20, THSD1, TMEM62, TMEM65, TNPO1, TRAPPC10, UBE3A, UBN2, UBXN7, VPS13A, YTHDF2, ZDHHC20, ZNF236, ZNF518A

Predicted targets, score 90 to 100 (51):
ARRDC3, LHFPL6, PLA2G4B, SFMBT1, TAB2, SAXO2, LARGE1, PHF12, FLRT2, NEK6, POLR2L, FIGN, METAP2, TFDP2, PLK4, OSBPL3, SLC1A1, KLHL20, CHD7, OSTN, PIK3R3, CACNA1B, IGDCC3, PTPN3, KCNK10,
FGA, TFAP2B, CELF4, ANO5, UBR1, WWC3, BMF, ANAPC10, NCAM2, GSK3A, ACSL1, ZNF652, N4BP2, TNRC6C, SGTA, CIT, PTPRT, BMP2K, UNC5D, PHOSPHO1, PRDM6, DCX, KSR1, TP53INP1, NUFIP2,
CYBRD1

Transcript models since retired from RefSeq, score 80 or more (108):
- XM_003640755
- XM_004935191
- XM_004935194
- XM_004937722
- XM_004937723
- XM_004937725
- XM_004937731
- XM_004937931
- XM_004938067
- XM_004938467
- XM_004938794
- XM_004938809
- XM_004939933
- XM_004939934
- XM_004941065
- XM_004941735
- XM_004946986
- XM_004946990
- XM_004946993
- XM_015274672
- XM_015275962
- XM_015275963
- XM_015275967
- XM_015276553
- XM_015276555
- XM_015276556
- XM_015277123
- XM_015277124
- XM_015277237
- XM_015277771
- XM_015278017
- XM_015278020
- XM_015278173
- XM_015278174
- XM_015278175
- XM_015278176
- XM_015278177
- XM_015278178
- XM_015278179
- XM_015281831
- XM_015281832
- XM_015281833
- XM_015281836
- XM_015281838
- XM_015282415
- XM_015282854
- XM_015282905
- XM_015283017
- XM_015283110
- XM_015283951
- XM_015284635
- XM_015284730
- XM_015285083
- XM_015285284
- XM_015285285
- XM_015286182
- XM_015286183
- XM_015286434
- XM_015287560
- XM_015287564
- XM_015287565
- XM_015287892
- XM_015288644
- XM_015288794
- XM_015288799
- XM_015288805
- XM_015288813
- XM_015289136
- XM_015289456
- XM_015289726
- XM_015289907
- XM_015289911
- XM_015291181
- XM_015292761
- XM_015292954
- XM_015293289
- XM_015293337
- XM_015293371
- XM_015293418
- XM_015293518
- XM_015293519
- XM_015293756
- XM_015293915
- XM_015294047
- XM_015295215
- XM_015295220
- XM_015295540
- XM_015295541
- XM_015295542
- XM_015295543
- XM_015295544
- XM_015295547
- XM_015295548
- XM_015296783
- XM_015296784
- XM_015296785
- XM_015296786
- XM_015296788
- XM_015297239
- XM_015298045
- XM_015298046
- XM_015298047
- XM_015298048
- XM_015299865
- XM_015299941
- XM_015301571
- XM_417344
- XM_422137
